# photoreceptor cell differentiation

Organism: Drosophila melanogaster
Source: Gene Ontology annotations
Aspect: biological process
Evidence codes: IMP mutant phenotype

The specialization of organization of a photoreceptor, a cell that responds to incident electromagnetic radiation, particularly visible light. An example of this process is found in Drosophila melanogaster.

Genes annotated directly (10):
- arm (armadillo): involved in, IMP PMID:15897260
- Egfr (Epidermal growth factor receptor): involved in, IMP PMID:11245584
- gl (glass): involved in, IMP PMID:27723419
- osa (osa): involved in, IMP PMID:9271118
- PIP82 (PIP82): involved in, IMP PMID:32579558
- Raf (Raf oncogene): involved in, IMP PMID:11245584
- Ras85D (Ras oncogene at 85D): involved in, IMP PMID:11245584
- sens (senseless): involved in, IMP PMID:24385925
- spi (spitz): involved in, IMP PMID:11245584
- svp (seven up): involved in, IMP PMID:18199577

Further genes annotated to more specific terms (203):
sdt boi Nrk msi ey CadN2 E(spl)mdelta-HLH Atx2 mts rho Rab6 Dab myo daw kibra sina dsh dpp boss Actbeta scrt hbs Septin2 pnut Cdc16
msn Smyd4-2 put yrt DCTN1-p150 Shc Smyd4-3 drk ebi tau eys peb Mer ss Lar CadN trol ave elB seq lola mask GAA1 cnk Alk
tutl Ire1 Patj hh Usp5 PDZ-GEF bdg Pten Mob2 fry Blimp-1 emc Pph13 yki l(2)gl Syn2 stan Septin5 ex Amph hth Septin1 Cka ru hpo
14-3-3zeta Dsor1 rin ninaG csw klg Rich lz Doa CSN5 klu msk CSN4 rg spg S Bsg Nf-YA baz PIG-V ninaE rau rst eff nej
N dos B-H2 rl ast ttk aop sav bdl rno phyl ksr Rip11 mir-7 didum cnn bun kay hop klar Cbl dac Past1 Slik Delta
Sec6 Cam dpn ato tsr EMC3 Tao pros vn sns mbl Rap1 Smox Smyd4-4 PIG-C Septin4 pnt Rac1 ro salm prom Liprin-alpha Ten-m Jra RhoGAP100F
tkv br pyd CG12605 noc sev Synd dysc Smyd4-1 sno crb Khc Su(dx) B-H1 chp oc Mad edl Moe Nek2 Rala ben vimar melt PQBP1
rumi Lis-1 kirre Vps4 tld 14-3-3epsilon capt Rab11 Fur2 jeb gbb Sos sw wts PIG-S p47 Hr3 Pez fz SP2353 grh scrib amon eya Optix
mbt CSN8 EcR

Identifier: GO:0046530
Parent terms: is a neuron differentiation
Child terms with annotated genes: eye photoreceptor cell differentiation (191); photoreceptor cell development (109); ocellus photoreceptor cell differentiation (2); photoreceptor cell fate commitment (81)
